Compound: ROPINIROLE HYDROCHLORIDE
Species: Homo sapiens
Database: DGIdb

Targets (4):
- DRD4 (dopamine receptor D4): agonist; ChEMBL
- KCNH2 (potassium voltage-gated channel subfamily H member 2): DTC
- DRD2 (dopamine receptor D2): agonist; ChEMBL
- DRD3 (dopamine receptor D3): agonist; ChEMBL
